Organism: Saccharomyces cerevisiae S288C
Source: Alliance of Genome Resources disease annotations
Evidence codes: IEA electronic annotation

Associated genes (2):
- FAA2 (medium-chain fatty acid-CoA ligase FAA2): marker via orthology, IEA based on Acsl1 (Rno)
- TRE1 (Tre1p): marker via orthology, IEA based on Tfrc (Rno)

Further genes annotated to more specific terms (169):
IZH3, ECM14, DBP2, PTR2, PEP4, NSE3, HDA1, SOD1, PKC1, VVS1, GRE3, PAH1, HST2, AMD2, RPT5, YMR084W, SEC18, ESA1, TSA2, YPT7, TDH2, ECM18, ACC1, PTC5, ERG10,
QNS1, SSA3, HMG1, KEX2, AAT1, ATP3, YOL075C, LTP1, FRE8, DPL1, GPA2, FAT1, CYS4, SSN2, AIM14, LAS1, COX5B, ARE2, BOR1, TRM732, NPP1, KSS1, GTR2, FKH1, SEC9,
CAK1, BNA6, GEF1, NSG2, VPS13, MET13, CLD1, GRH1, SAH1, AQY3, ATP2, CNE1, SOD2, GLK1, YMR085W, COB, DHR2, MHT1, VPS73, GLR1, FZO1, GCY1, COF1, MSW1, ATP16,
ERG13, KAE1, ARG3, SSA4, ALD5, HXK2, VPS70, POX1, PHO8, KEL1, GLN1, ARE1, CMR3, BI4, TSA1, PTP3, LCB5, ACS1, FUS3, HST1, ACS2, TOR1, IZH1, KEL2, FPS1,
IRC24, HXK1, YPR1, AAH1, PLC1, ALO1, ALR1, TRE2, NGK1, EMI2, GCD11, SPO20, ZWF1, SSA1, YJL163C, YJR096W, ICT1, SSA2, SMF1, MPT5, NPP2, CYS3, ALD4, BI3, SNF1,
IFA38, SIR2, SSP120, YPK3, SEC16, TOR2, TYE7, TIF6, TDH1, AIM25, PTP1, NHP10, GFA1, TAD1, YKE4, PUF3, CCC2, AGX1, ALD6, TDH3, BI2, FOX2, COX5A, HOS1, UFD4,
SCH9, SMF3, LCB4, CPA2, MAM3, SMF2, HFA1, NSG1, NUG1, RPC19, MET12, SMB1, IZH2, FRE5, HMG2, GYP6, NRE1, RHO1, HMS1

Disease: nutrition disease
An acquired metabolic disease that is characterized by an insufficient intake of food or of certain nutrients, by an inability of the body to absorb and use nutrients, or by overconsumption of certain foods.
Identifier: DOID:374
Synonyms: Nutritional Disorder; nutritional disorders; Nutrition Disorder; nutrition disorders
Parent terms: is a acquired metabolic disease; is a Nutritional and Metabolic Diseases
Child terms with annotated genes: overnutrition (128); Malnutrition (50)
